Compound: tretinoin
Species: Homo sapiens
Database: DrugCentral

Targets (17):
- RORA (RAR related orphan receptor A): pIC50 6.7; nuclear hormone receptor
- RORB (RAR related orphan receptor B): antagonist; pIC50 9.82; nuclear hormone receptor
- RARA (retinoic acid receptor alpha): agonist; mechanism of action; pEC50 6.7; nuclear hormone receptor
- RXRG (retinoid X receptor gamma): pKi 8.85; nuclear hormone receptor
- ADORA3 (adenosine A3 receptor): pKi 5.525; gpcr
- HTR2B (5-hydroxytryptamine receptor 2B): pKi 6.642; gpcr
- RARB (retinoic acid receptor beta): agonist; mechanism of action; pEC50 6.7; nuclear hormone receptor
- MAPK1 (mitogen-activated protein kinase 1): pIC50 6.24; kinase
- PIN1 (peptidylprolyl cis/trans isomerase, NIMA-interacting 1): pIC50 6.09; unclassified
- RORC (RAR related orphan receptor C): pIC50 6.7; nuclear hormone receptor
- NR2C2 (nuclear receptor subfamily 2 group C member 2): agonist; pEC50 4.62; nuclear other
- RARG (retinoic acid receptor gamma): agonist; mechanism of action; pEC50 6.7; nuclear hormone receptor
- RXRB (retinoid X receptor beta): pKi 9.3; nuclear hormone receptor
- RDH5 (retinol dehydrogenase 5): pKi 7; enzyme
- PPARD (peroxisome proliferator activated receptor delta): agonist; pKd 7.8; nuclear hormone receptor
- RXRA (retinoid X receptor alpha): pKi 9.4; nuclear hormone receptor
- NR2E1 (nuclear receptor subfamily 2 group E member 1): agonist; pEC50 5.74; nuclear hormone receptor
